Gene list: antisocial personality disorder
Species: Homo sapiens
Database: Harmonizome dataset DISEASES Text-mining Gene-Disease Association Evidence Scores
Description: A personality disorder that involves a pervasive pattern of disregard for, and violation of, the rights of others that begins in childhood or early adolescence and continues into adulthood. (Human Disease Ontology, DOID_10939)
Set type: disease
Association: gene-disease associations from automated text-mining of biomedical literature
Measurement: association by text-mining

Genes (68):
- MAOA (monoamine oxidase A)
- HTR1B (5-hydroxytryptamine receptor 1B)
- SLC6A4 (solute carrier family 6 member 4)
- TMPRSS9 (transmembrane serine protease 9)
- DRD2 (dopamine receptor D2)
- ANKK1 (ankyrin repeat and kinase domain containing 1)
- GABRA6 (gamma-aminobutyric acid type A receptor subunit alpha6)
- GABRB2 (gamma-aminobutyric acid type A receptor subunit beta2)
- TXLNG (taxilin gamma)
- DRD4 (dopamine receptor D4)
- GABRA2 (gamma-aminobutyric acid type A receptor subunit alpha2)
- HTR2A (5-hydroxytryptamine receptor 2A)
- COL25A1 (collagen type XXV alpha 1 chain)
- GRIK3 (glutamate ionotropic receptor kainate type subunit 3)
- GABRG2 (gamma-aminobutyric acid type A receptor subunit gamma2)
- ALDH2 (aldehyde dehydrogenase 2 family member)
- HTR3B (5-hydroxytryptamine receptor 3B)
- FLNA (filamin A)
- FOXJ2 (forkhead box J2)
- TPH1 (tryptophan hydroxylase 1)
- FDXR (ferredoxin reductase)
- SLC6A3 (solute carrier family 6 member 3)
- GABRA1 (gamma-aminobutyric acid type A receptor subunit alpha1)
- SNAP25 (synaptosome associated protein 25)
- ANK3 (ankyrin 3)
- CORT (cortistatin)
- DRD5 (dopamine receptor D5)
- NTRK2 (neurotrophic receptor tyrosine kinase 2)
- ATG4C (autophagy related 4C cysteine peptidase)
- SLC45A2 (solute carrier family 45 member 2)
- NPEPPS (aminopeptidase puromycin sensitive)
- SMPD1 (sphingomyelin phosphodiesterase 1)
- HTR2C (5-hydroxytryptamine receptor 2C)
- LPP (LIM domain containing preferred translocation partner in lipoma)
- BMP2K (BMP2 inducible kinase)
- CHRM2 (cholinergic receptor muscarinic 2)
- AGPS (alkylglycerone phosphate synthase)
- FGD1 (FYVE, RhoGEF and PH domain containing 1)
- CHRNA5 (cholinergic receptor nicotinic alpha 5 subunit)
- CEACAM8 (CEA cell adhesion molecule 8)
- GABBR1 (gamma-aminobutyric acid type B receptor subunit 1)
- OXTR (oxytocin receptor)
- DRD3 (dopamine receptor D3)
- ADCY2 (adenylate cyclase 2)
- CRLF1 (cytokine receptor like factor 1)
- CCKAR (cholecystokinin A receptor)
- MAOB (monoamine oxidase B)
- GAS6 (growth arrest specific 6)
- ADH1B (alcohol dehydrogenase 1B (class I), beta polypeptide)
- COMT (catechol-O-methyltransferase)
- BCKDHA (branched chain keto acid dehydrogenase E1 subunit alpha)
- POMC (proopiomelanocortin)
- NDUFS7 (NADH:ubiquinone oxidoreductase core subunit S7)
- PRSS3 (serine protease 3)
- LYVE1 (lymphatic vessel endothelial hyaluronan receptor 1)
- MCM8 (minichromosome maintenance 8 homologous recombination repair factor)
- NOG (noggin)
- SHBG (sex hormone binding globulin)
- SLC1A2 (solute carrier family 1 member 2)
- GRIN2B (glutamate ionotropic receptor NMDA type subunit 2B)
- MMP12 (matrix metallopeptidase 12)
- HTR1A (5-hydroxytryptamine receptor 1A)
- KMT2A (lysine methyltransferase 2A)
- MPIG6B (megakaryocyte and platelet inhibitory receptor G6b)
- ATXN3 (ataxin 3)
- GLS2 (glutaminase 2)
- HTR3A (5-hydroxytryptamine receptor 3A)
- CA2 (carbonic anhydrase 2)
